# viral protein processing

Organism: Rattus norvegicus
Source: Gene Ontology annotations
Aspect: biological process
Evidence codes: ISO sequence orthology

Any protein maturation process achieved by the cleavage of a peptide bond or bonds within a viral protein.

Genes annotated directly (2):
- Spcs3 (signal peptidase complex subunit 3): involved in, ISO
- Spcs1 (signal peptidase complex subunit 1): involved in, ISO

Identifier: GO:0019082
Parent terms: is a viral process; part of viral gene expression
